Organism: Homo sapiens
Source: Harmonizome dataset DISEASES Curated Gene-Disease Association Evidence Scores
Set type: disease
Association: gene-disease associations by integrating evidence from manual literature curation
Measurement: association by literature curation

Genes (405):
AASS, ABCA1, ABCC2, ABCC8, ABHD5, ADAM10, ADIPOQ, ADRB3, AGA, AGL, AGPAT2, AGRP, AGXT, AHCY, AKT2, ALAD, ALAS2, ALDH5A1, ALDOA, ALDOB, ALG1, ALG11, ALG12, ALG13, ALG2,
ALG3, ALG6, ALG8, ALG9, ALMS1, AMT, ANGPTL3, APOA1, APOB, APOC2, APOE, APP, ARG1, ARL6, ARSA, ARSB, ASAH1, ASL, ASS1, ATP13A2, ATP7A, ATP7B, B2M, B3GLCT, B4GALT1,
BBS1, BBS10, BBS12, BBS2, BBS4, BBS5, BBS7, BBS9, BCKDHA, BCKDHB, BLK, BSCL2, BTD, CACNA1S, CAPN10, CARTPT, CAT, CAVIN1, CBS, CCDC28B, CCR5, CD38, CDKAL1, CEL, CEP19,
CEP290, CISD2, CLCN5, CLN3, CLN5, CLN6, CLN8, CLPS, COG1, COG4, COG5, COG6, COG7, COX10, COX15, COX6B1, COXFA4, CP, CPOX, CST3, CTLA4, CTNS, CTSD, CTSF, CYP27A1,
D2HGDH, DBT, DDOST, DHCR7, DLAT, DMP1, DNA2, DNAJC5, DOLK, DPAGT1, DPM1, DPM2, DPM3, DPYD, DYRK1B, EIF2AK3, ENO3, ENPP1, ENPP2, ETFA, ETFB, ETFDH, FAH, FASTKD2, FECH,
FGA, FGF23, FOXP3, FOXRED1, FTO, FUCA1, G6PC1, G6PD, GAA, GALC, GALE, GALK1, GALNS, GALT, GATM, GBA1, GBE1, GCDH, GCGR, GCH1, GCK, GLA, GLB1, GLDC, GLUD1,
GM2A, GNE, GNMT, GNPTAB, GNPTG, GNS, GRHPR, GRN, GSK3A, GSK3B, GSN, GUSB, GYG1, GYS1, GYS2, HADH, HAL, HAMP, HDAC8, HEXA, HEXB, HFE, HGD, HGSNAT, HJV,
HLA-DQA1, HLA-DQB1, HLA-DRB1, HLCS, HMBS, HNF1A, HNF1B, HNF4A, HPD, HPRT1, HYAL1, IDH2, IDS, IDUA, IER3IP1, IFIH1, IFT27, IL2RA, IL31RA, IL6, INPP5E, INPPL1, INS, INSR, IRS1,
ITM2B, ITPR3, IVD, KCNJ11, KCNQ1, KIF7, KLF11, L2HGDH, LAMP2, LCAT, LCT, LDHA, LDLRAP1, LEP, LEPR, LIPA, LPL, LRPPRC, LYZ, LZTFL1, MAN2B1, MANBA, MAPK8IP1, MAT1A, MC4R,
MCCC1, MCCC2, MCEE, MCF2L2, MCM6, MCOLN1, MEFV, MFSD8, MGAT2, MGME1, MKKS, MKS1, MMAA, MMAB, MMADHC, MMUT, MPDU1, MPI, MRAP2, MTFMT, MTHFR, MTR, MTRR, MTTP, MVK,
NAGLU, NDUFA1, NDUFA10, NDUFA11, NDUFA12, NDUFA2, NDUFAF2, NDUFAF5, NDUFS1, NDUFS2, NDUFS3, NDUFS4, NDUFS7, NDUFS8, NDUFV1, NEUROD1, NGLY1, NLRP3, NPC1, NPC2, NR0B2, NTRK2, NUS1, OAS1, OSMR,
OTC, PAH, PAX4, PCCA, PCCB, PCSK1, PCSK9, PDHA1, PDHB, PDHX, PDP1, PDSS2, PDX1, PEX1, PEX10, PEX11B, PEX12, PEX13, PEX14, PEX16, PEX19, PEX2, PEX26, PEX3, PEX5,
PEX6, PEX7, PFKM, PGAM2, PGM1, PHEX, PHGDH, PHKA1, PHKA2, PHKB, PHKG2, PHYH, PLD3, PMM2, PNPLA3, POLG, POLG2, POMC, PPARG, PPOX, PPP1R3A, PPP5C, PPT1, PRKAG2, PRNP,
PSAP, PSEN1, PSEN2, PTF1A, PTPN22, PTS, PYGL, PYGM, QDPR, RETN, RFT1, RFX6, RRM2B, SAA1, SAA2, SCN4A, SCO1, SCO2, SDHA, SERPINA1, SGSH, SH2B3, SLC16A1, SLC16A11, SLC16A13,
SLC19A2, SLC22A5, SLC25A1, SLC25A13, SLC25A15, SLC25A4, SLC2A4, SLC30A8, SLC34A3, SLC35A1, SLC35A2, SLC35C1, SLC37A4, SLC3A1, SLC40A1, SLC6A14, SLC7A9, SMPD1, SORL1, SRD5A3, STT3A, STT3B, SUGCT, SUMF1, SUMO4,
SURF1, TACO1, TACSTD2, TAFAZZIN, TAT, TCF7L2, TFR2, TGFBI, TIMM8A, TMEM165, TMEM67, TNFRSF1A, TPP1, TRIM32, TTC21B, TTC8, TTR, TUB, TWNK, TYMP, UCP1, UCP2, UCP3, UGT1A1, UROD,
UROS, VPS13B, WDPCP, WFS1, ZFP57

Gene set: disease of metabolism
A disease that involving errors in metabolic processes of building or degradation of molecules. (Human Disease Ontology, DOID_0014667)
